Organism: Danio rerio
Source: FishEnrichr library GO Biological Process 2018
Set type: genes annotated to a Gene Ontology biological process

Genes (14):
bsk146, camk1a, camk1b, camk1da, camk1db, camk1ga, camk1gb, camkva, camkvb, camkvl, nlk2, pnck, si:ch211-183d21, unm_sa1261

Gene list: peptidyl-threonine phosphorylation (GO:0018107)
